Organism: Caenorhabditis elegans
Source: TF2DNA, genes with a predicted binding site upstream (part 1 of 6)

Predicted targets (15773):
T11F8.1, msp-76, irld-26, C14E2.1, H25P19.1, eif-2Bbeta, larp-1, B0207.7, F02D10.6, cox-5B, unc-86, clec-231, act-4, osm-3, F39E9.14, clec-264, rsks-1, F57A10.4, srh-281, K11G12.6, sup-36, R12B2.2, F23D12.3, prom-1, his-74,
T05D4.2, F36D1.10, srx-86, K07A1.1, T04D3.8, ZK185.5, nas-22, C36A4.4, srh-292, ttr-29, eol-1, cki-2, T06H11.5, Y47D7A.2, fat-4, F48C1.5, C54G4.4, K06H6.1, oac-26, cbpl-1, hmit-1.2, msp-36, ept-1, sup-37, F22D3.4,
ZC404.1, faxc-2, T16G1.9, Y18H1A.4, nhr-110, lin-1, C41D11.10, T19C3.6, paqr-2, 21ur-10032, cni-1, bath-2, F53B3.3, kel-3, dbd-8, F45D11.16, T23B3.5, srw-30, C47E12.13, F58A4.6, mrps-6, F59B1.6, srx-104, F20E11.17, K09G1.1,
npr-38, srw-23, C16E9.2, T23B3.2, T16G1.7, ceh-53, M01H9.5, C47E12.9, D1007.4, eif-2alpha, K10B4.3, mrpl-2, npp-21, txt-10, him-17, spe-58, F46A8.6, T13C5.3, T15B7.17, fbxa-197, C04G6.11, ints-8, srw-112, oac-45, Y53C12A.11,
T19A6.4, F55H2.5, Y38A10A.11, str-64, Y51H4A.16, T02G6.3, nlp-57, mrpl-15, ints-4, ceh-13, C05D9.4, ZK813.4, C07G3.8, ric-19, srbc-61, srj-4, H38K22.6, fipr-2, M03C11.3, F56H9.2, tbb-6, F19G12.9, bet-1, brd-1, F23C8.8,
lon-3, txt-18, C50H2.13, rfc-1, Y106G6A.4, C02B10.3, pap-3, C14B4.2, C53D6.11, spe-55, num-1, pfkb-1.2, T26E4.2, gcy-9, F32H5.4, fbxc-47, gcy-2, ntl-4, prde-1, spv-1, acs-18, K02E2.1, K03B8.4, str-10, Y25C1A.6,
phat-4, Y4C6B.2, F18A1.7, T02B11.8, F55H12.4, svh-1, vps-2, lin-33, Y24D9B.1, scl-14, alkb-1, wrt-2, D1086.9, Y8A9A.2, F28G4.4, F13G3.7, Y65A5A.2, ttr-59, daf-2, clec-36, hadb-1, W01C8.1, F49H12.2, str-238, sws-1,
str-13, pes-1, rfip-1, str-32, cct-2, spig-17, F35C11.2, srbc-64, srw-4, scl-6, T28B11.1, M106.7, fipr-15, srb-8, T10E9.5, T09A5.5, C06C3.9, K02B9.3, srh-21, lpr-6, gtnt-11, fig-1, T26E4.9, srw-7, F55F8.8,
C13A2.7, Y48E1B.8, acy-1, cab-1, M106.2, lipl-7, R05D3.12, srx-88, exc-7, nas-36, C31H2.14, Y57G11C.1131, F52D10.4, C30F8.3, irld-67, C25F9.4, pbs-2, F14H3.3, srbc-14, nhr-281, Y59E9AR.2, Y51A2D.13, T24D8.6, hsp-70, F54D10.7,
cas-2, C01G12.3, cog-1, sfxn-2, F15E6.4, irld-53, T07F10.5, srd-33, mocs-1, inpp-4B, ZC196.2, noah-2, F18G5.6, supr-1, F23G4.1, srlf-15, srw-91, srw-56, nova-1, idpc-3, trpa-2, sri-60, cdt-1, F30A10.15, R05G9.5,
F27D9.4, nhr-38, cacn-1, Y49F6C.7, sdz-37, Y39G8B.5, F01D5.3, srx-17, daz-1, F46B6.4, Y38H6C.21, eif-2Bepsilon, dli-1, zhp-1, F14F9.2, T02G5.3, K04H8.3, mboa-7, del-8, wdfy-3, twk-29, cyp-35B2, fath-1, fbxb-50, F14H12.3,
Y57A10A.8, rnh-1.1, F52C9.3, T20G5.8, T22E5.6, oac-41, aqp-11, hmg-1.1, igdb-3, C35D10.1, M05D6.2, ZK813.7, twk-2, gly-9, ift-20, pbs-4, dhp-1, pha-4, lgc-50, phaf-1, swd-2.1, H13N06.2, F53C3.5, srz-5, strt-7,
ilys-3, ocam-1, Y45G5AL.1, T20B3.14, ZK1240.4, glit-1, Y57G11B.5, dhhc-1, pdtf-1, sut-1, F08D12.4, T25G12.13, gldi-2, srx-2, hyl-1, plp-1, sri-5, nop-1, sth-1, syx-4, sek-3, C52E2.2, swp-1, phac-1, Y47D3A.20,
nhr-212, dhs-23, col-103, tsp-11, T20B5.2, C42C1.9, F07G11.7, Y73B3A.11, mans-1, W08E3.4, lact-4, K09C4.4, F58F12.2, Y69A2AR.24, K10D11.4, C28D4.5, B0491.6, W06G6.21, srbc-43, cmtr-2, slcf-1, prx-6, F01G10.5, Y43E12A.2, Y38F2AL.6,
Y81B9A.3, C47E12.11, srb-9, vha-1, irld-46, col-126, M199.2, Y65B4A.2, mec-10, cepr-104.3, epg-6, agt-2, fut-2, fbxa-200, nhr-55, simr-1, sms-3, C01G10.18, F11C1.4, D1086.8, oac-20, nhr-6, etfb-1, sto-2, C15H9.11,
Y54G11A.17, tex-2, col-155, nlp-52, lips-6, dbd-10, T21D9.2, W03D2.6, daf-7, vps-53, fcho-1, ctr-9, gei-18, F48B9.1, 21ur-15405, hpo-31, nhr-103, F09C6.15, C34D1.4, C06C6.7, F36D3.5, tag-322, ceeh-1, mam-2, ugt-57,
shpk-1, F27B3.5, T28A11.2, puf-8, skpt-1, pat-4, nssp-60, nep-19, T21C9.9, homt-1, F22H10.4, immt-2, acp-6, T04G9.6, T09A5.14, tmem-189, srxa-19, W03B1.1, pign-1, git-1, hsp-3, ptp-1, cyp-33C6, srh-119, C44C10.6,
clec-209, pitp-1, ciao-1, lir-3, his-42, pvf-1, F49A5.10, EEED8.15, ceeh-2, K10D6.3, ttc-39B, K01F9.2, lgmn-1, F29D10.2, otpl-4, nol-9, fmi-1, nhr-152, zipt-3, Y53C10A.15, srh-20, zfr-1, Y56A3A.7, ubq-1, Y52B11A.10,
emc-5, col-10, nlp-43, sra-20, fbxa-112, scrm-2, tbg-1, F16H6.8, C08E8.5, C53D6.7, T01B4.3, dos-1, dpm-3, F59A6.11, clec-94, pccb-1, T02E9.6, abtm-1, K02F3.9, zig-12, F42G8.8, Y53G8AM.6, asp-4, nhr-148, ceh-36,
F55C12.6, F55D12.5, ZK84.1, R07E4.3, fipr-23, mltn-10, Y54G11A.14, K02D10.8, W02H5.8, cmt-1, rpb-2, T05F1.8, clec-99, gtnt-40, F27D4.7, pen-2, clec-241, asns-1, str-198, dhs-8, nssp-15, frm-1, bgnt-1.2, chst-1, srh-296,
unc-94, his-47, egg-3, lgc-53, duo-3, mdt-8, ipla-4, srz-70, unc-9, F44E7.3, nkat-1, bigr-1, C30B5.6, gtnt-20, C18H7.7, micu-1, nssp-7, K10B3.1, C15C7.6, nmr-2, T05G5.4, K02E7.6, T16G1.5, mrps-34, C34E11.4,
C01G10.5, C01H6.8, F46H5.3, srw-140, rpt-3, Y77E11A.7, rpn-6.2, srt-71, clec-151, E03H4.8, srh-33, ferl-1, M01G12.7, pbo-1, C54G4.2, D2096.13, ent-4, ZK596.2, ekl-4, Y38E10A.17, T03F7.6, C35A11.2, hot-2, fbxa-114, ZK829.7,
F59C6.16, ZK1320.7, Y43C5A.4, E02C12.9, dpy-30, M03C11.6, Y54F10AM.11, C18F10.9, F10C1.9, cysl-4, B0513.6, T11B7.5, C28A5.6, ttc-7, dmsr-14, mks-1, ugt-2, srsx-22, B0035.15, Y43F8C.13, parg-1, str-82, rme-6, rps-14, rnp-8,
gana-1, srbc-16, xbx-9, gadr-4, T22C1.5, let-653, F09C6.12, ceh-58, F49F1.8, maph-1.3, nssp-16, fkh-8, F14F7.5, rpms-1, F28B1.3, swm-1, E03H12.7, unc-34, F56A4.3, W08F4.1, wac-1.2, txdc-12.2, Y37H2A.12, C46C2.2, phf-32,
rpl-12, pqn-73, ptr-21, unc-103, Y42G9A.3, cyn-1, C48E7.7, C17C3.1, glb-7, prk-1, acs-12, pho-12, C44C10.12, clec-117, ugt-37, R10E4.7, pelo-1, clec-139, hst-3.1, C18E9.5, frm-7, H06I04.6, C26B9.7, C47E12.12, hlh-3,
cebp-2, clec-168, F55A12.2, Y116A8C.465, rad-54.L2, jip-1, K08D10.9, srx-62, Y17G9B.4, his-20, tut-2, C55C2.3, T04A8.8, lgc-29, 21ur-11728, Y32F6A.4, egc-2, oac-53, nssp-59, T21E12.5, srh-76, F58F9.1, nspe-5, F21H12.3, B0001.5,
maoc-1, K02A6.3, F15B9.6, zen-4, Y7A9A.1, ssup-72, C50E3.12, aars-1, gly-1, vha-13, C08E3.1, lgc-9, Y73B6BL.20, B0001.4, fbxa-89, nhr-276, R144.6, sdz-33, clec-57, C24F3.2, W03C9.1, oac-38, unc-101, mec-15, eif-3.I,
F35B12.10, gap-1, cyp-34A10, best-24, orc-5, 21ur-10290, T16G12.4, sru-11, nssp-54, R10E11.6, nrsn-1, Y45G12C.6, mrps-28, bir-1, F19C7.8, tyra-3, srx-137, glna-1, F59E12.8, T09F5.1, Y71F9AR.4, exc-13, C44B11.6, C13E3.1, srd-64,
F45D11.1, Y39A1A.3, T15B12.2, Y48G9A.9, Y77E11A.16, pbrm-1, R03A10.5, tag-243, W04G3.10, C16A3.5, str-112, F39G3.3, F56A4.2, myo-3, F14H3.12, F41H10.9, C08B6.8, col-80, T20B12.7, cpg-9, F54B11.11, C09H10.9, col-20, K03A11.1, hpo-36,
C07D8.6, fbxa-1, ptc-1, T06C10.3, M04D5.1, ced-11, flr-1, R13H4.6, K02E11.7, Y71A12B.2, smgl-1, marc-1, rga-1, dop-5, ehs-1, avr-14, spc-2, abu-7, gla-3, abf-4, hpd-1, col-110, col-156, hpo-19, irg-1,
C02F5.10, srx-131, mel-11, ZK185.4, acd-1, dnc-2, sri-17, tbx-36, F35E2.5, esyt-2, rbm-42, C14C10.1, rev-1, K12H4.7, str-246, nhr-52, prdx-6, haf-4, T19D12.3, Y82E9BR.3, C47A4.3, K12B6.9, K01A6.5, T23F2.3, spe-4,
Y47H9C.12, pifk-1B, eef-1B.2, Y71F9AL.1, F37H8.5, puf-5, fbxc-1, ZK6.6, nlp-12, frpr-3, gcy-33, F44E2.9, srh-15, sqv-4, F19C7.2, F44D12.19, M01H9.2, tag-294, B0034.5, cdka-1, 21ur-14916, F35D2.2, fbxa-215, T28A11.4, F47G3.1,
ZK686.3, F40G9.18, cyp-35D1, F48A9.2, F36F2.8, gst-10, T26E3.4, F14E5.2, glh-3, F36D3.1, sax-7, T25G12.11, F26F12.2, cutl-24, C02B8.7, mut-16, bath-47, eya-1, cyp-33E1, T01B10.5, Y73B3A.13, inx-3, clec-225, Y19D10B.6, T05B11.7,
F22E5.9, T04F3.3, ptc-3, lir-1, F21D9.4, ssp-31, mlc-4, ZC317.1, mrps-27, cul-1, pct-1, T28D9.11, ZC373.3, tap-1, K08B12.1, srd-69, Y119C1B.1, AC8.4, Y75B8A.7, gakh-1, H41C03.3, R13D11.11, F36H1.3, T06D10.3, nhr-223,
K04A8.3, his-59, cpg-19, Y73B6A.6, comt-3, nstp-4, E02H1.1, slc-25A26, Y62E10A.6, fax-1, F09C6.13, phlp-2, F01G10.4, srg-66, F13A2.3, memi-1, T16H12.3, F56C11.5, srw-71, T01D3.3, F40G9.17, tsp-4, F14H12.8, ZC376.8, nhr-146,
gad-1, T03F6.7, pst-2, lys-2, ceh-88, mdf-2, bbs-9, wht-8, cyp-29A3, tra-3, K12D12.4, ubc-8, F15B9.8, mlc-5, algn-13, F23F1.2, clec-143, ZK218.4, cyy-1, T10C6.16, dylt-2, F35E12.2, C17B7.10, utx-1, C27D6.1,
C25H3.16, F32D1.3, frpr-1, ZK1320.11, T27E4.1, B0511.2, ZK675.4, F38E1.3, unc-70, T23B3.6, E02H9.1, Y70C5B.2, Y105E8A.13, arrd-5, ZC8.6, C34D4.3, F32H2.11, bgal-1, his-22, unc-17, Y9C9A.17, acs-13, fpn-1.2, mak-2, R11E3.1,
otub-2, str-169, srw-24, scl-10, str-123, K06H7.7, E03H4.11, Y39B6A.7, T24A6.1, rps-18, M04C3.2, Y110A2AL.3, lin-56, inso-1, rml-3, T21G5.1, twk-14, Y73B3A.18, zfp-1, cln-3.3, F07F6.1, swt-3, tftc-5, rev-3, urm-1,
wdr-23, jmjd-4, smc-6, srd-51, H12I13.3, taf-11.2, lec-2, Y47D9A.4, M7.12, sra-7, mbtr-1, mir-8199, cyp-33C4, K09H9.7, rpt-4, C17G10.1, D1086.18, bus-12, D2024.10, Y57G11B.6, C01A2.2, rsp-1, srv-3, pfut-1, M153.5,
dhfr-1, cth-1, shl-1, fbxb-77, tbx-34, math-23, Y57G11C.31, W05F2.4, snpc-1.2, str-113, mmaa-1, T22B2.1, egl-23, efa-6, ZK673.1, pqn-88, F46B6.13, fbxc-40, trx-1, B0250.8, lurp-4, dpy-20, Y39E4B.6, C08H9.18, F55H12.3,
lam-1, abu-10, C49G7.1, Y62H9A.1, sams-3, F16G10.5, F54F7.6, Y38E10A.3, str-158, memb-1, str-183, R07B7.6, clp-9, F21C10.5, K08D10.13, ncx-6, scrm-6, suca-1, hpo-26, hrg-5, E01G4.3, btb-21, mce-1, rsa-1, bath-33,
str-18, usp-3, F09C11.1, str-60, F20D6.5, grsp-4, F11E6.8, nlp-19, C10C5.5, cnnm-4, pir-2, syp-2, C08D8.1, R02F11.10, rrf-3, smut-1, fmo-5, AC8.10, wac-1.1, aqp-6, cyp-25A2, ccct-1, F53C3.8, let-756, C16C8.5,
F58B3.6, yars-1, mpc-1, nssp-87, cdgs-1, mdt-28, F47C12.8, Y41D4A.6, F54C8.6, R05G9.1, ZC449.2, F38B6.6, srh-215, C05A2.4, F53G2.8, srh-74, M116.1, R04B3.1, 2L52.1, Y32H12A.1, nspf-2, F42H10.2, nssp-73, T24C12.3, T26E3.8,
cox-6A, zif-1, Y22D7AR.14, F39B2.5, Y38F1A.1, Y17G7B.8, Y50D4A.4, sptl-2, F58F12.1, Y57G11C.23, chil-16, srlf-18, abt-1, Y46G5A.14, fip-3, slfl-3, hic-1, Y106G6D.2, gba-1, C54E4.4, nlp-56, Y71F9B.13, F17C11.1, fbxa-69, Y47G6A.29,
C30H6.12, F56B6.6, F21C10.11, Y73E7A.3, F55G11.2, klp-16, snb-6, B0228.6, irld-30, mep-1, rtfo-1, txt-9, F36D1.5, str-265, eat-16, C25H3.8, otpl-5, W04A8.4, T22C1.1, C47A4.5, T16A1.5, Y59H11AM.1, C27A7.3, acdh-6, blos-7,
F40G9.5, gpa-5, nhr-277, cyp-33C1, K04C1.2, pals-7, H39E23.2, sre-56, T19B4.5, crp-1, F27D9.3, fbxb-49, C15C8.8, fbxb-95, K09F6.10, F08G2.8, ZK154.1, atg-3, gna-2, C54D10.5, odr-7, clec-183, ethe-1, fbxc-15, sre-55,
R07C12.2, srh-154, hil-5, T06E8.2, ztf-31, cup-14, dlk-1, drd-5, C12D12.4, pals-19, ZC190.5, Y52B11A.19, arrd-28, H25K10.2, C11E4.7, gtnt-43, try-14, F56C4.4, Y53C12A.8, Y71F9AL.7, lido-11, Y8A9A.4, C15A11.7, nas-20, Y6B3B.3,
Y40H7A.2, emre-1, str-89, ZC190.7, K09C4.5, srw-95, F07G6.3, inx-1, luc-7L, Y97E10AR.3, mrps-31, vab-19, slc-36.5, ZK1248.19, cyn-16, marc-6, C50B8.5, srbc-50, nhx-1, set-17, R12E2.15, F36G9.7, K06H6.5, C16C8.22, C18H2.2,
B0507.1, F31B12.4, let-502, tdrd-3, F53F4.4, R02F11.1, C04E12.2, abhd-5.2, his-16, prp-39, C05D11.13, Y45G5AM.3, F19B10.13, C43F9.11, H40L08.3, C07D10.1, dyf-3, Y61A9LA.7, C01G10.6, F10B5.2, F46A9.1, moc-3, msrp-4, rab-28, dsh-2,
hda-5, enu-3.3, srb-3, Y71F9B.1, F38B6.3, T24E12.12, nob-1, Y53C10A.10, arp-6, Y46H3D.1, sri-77, col-113, manf-1, arx-6, M70.2, aat-9, srh-27, Y39G10AR.32, str-146, morc-1, ent-1, nhr-62, C56G7.2, mec-14, R102.11,
K10D3.8, cah-4, dlgr-1, str-77, K01A2.6, glt-3, C49A1.1, C32B5.6, C25F9.13, C34C12.8, C15C7.4, srd-48, C52A11.3, plp-2, W02B3.4, ubq-2, cyn-12, srh-169, T02D1.4, Y43E12A.3, C40A11.4, AH9.3, F22E5.21, F17B5.1, cdh-7,
C25G4.8, F28H1.1, ubc-6, vha-19, nhr-73, str-267, gldi-3, nhr-291, F35F11.3, T04F8.9, rab-21, C41D11.9, Y66D12A.21, F59A3.10, cut-4, aat-7, far-8, pamn-1, bath-7, daf-28, fbxa-120, sftb-2, gly-7, Y48B6A.13, lgg-2,
srh-148, col-49, T10C6.15, nep-10, his-40, srpa-68, col-182, str-208, slc-9B.1, slc-5A12, smd-1, Y71A12B.24, nuo-3, sri-29, strd-1, Y37F4.1, C17F4.11, D1053.3, D1086.7, zig-2, srlf-10, gip-1, Y41C4A.17, T28A11.13, cyp-33E2,
F58G11.4, cor-1, Y23H5B.8, R04E5.7, pcf-11, str-76, lips-7, nlp-90, srw-32, crt-1, Y51H4A.936, W02D7.5, srlf-1, idpa-2, ZK930.5, gale-1, hid-1, R02F2.5, ant-1.2, H35B03.2, T03G6.1, Y55F3BR.11, Y26G10.6, gtnt-37, C41G7.7,
C36B7.6, cdap-2, col-114, Y39A1A.18, rgr-1, rab-7, clec-63, elt-3, twk-36, pod-1, csnk-1, rpb-3, K08C9.2, mdt-10, exos-1, C30H6.9, irld-1, tmem-17, C26B9.3, bcc-1, cdk-4, pid-5, F18A1.1, C04F5.9, T25B2.2,
ins-5, mdf-1, ZC239.4, Y48G8AL.15, scrm-5, rpn-5, T23F6.3, npp-4, F49B2.3, B0303.7, cho-1, secs-1, C15C8.6, H03E18.1, K08D12.3, srh-295, Y44A6B.3, puf-9, F43E12.1, T20D4.17, rga-2, srlf-2, flp-23, abcx-1, C54D2.6,
C53B7.2, E01G4.5, B0361.3, ugt-46, srm-4, F25H2.3, psf-2, tag-72, dad-1, zhit-3, his-26, srsx-2, ZC196.9, R05D7.2, F46C8.3, dpf-5, R04A9.6, F28B12.6, slc-25A42, lec-9, srw-87, srb-5, ulp-5, W06H8.2, C18H7.1,
C25F9.15, C50B8.4, clec-65, oac-32, best-4, egrh-2, egli-1, pgp-3, lrp-2, nhr-283, ZK1037.6, scpr-1, tofu-5, str-254, cah-6, eor-2, F53B1.9, madf-9, apb-3, C36C9.4, elt-1, fbxa-58, R04B5.1, tsen-34, F54C9.9,
maph-9, F42A10.6, F40G9.7, tpi-1, W01A11.1, skat-1, phf-5, rpl-35A, obr-2, C50A2.7, orc-1, srh-135, C28C12.11, C24D10.2, cht-6, ccep-135, Y48A6B.8, grl-21, prcc-1, tsp-8, T09B9.4, nhr-187, gpx-8, C03H5.7, T28F4.4,
Y76B12C.4, K10G4.16, nssp-49, F59H6.3, abu-13, F40F8.5, R09E10.5, cyb-2.1, Y92H12BL.5, dpm-1, sri-14, T13C5.9, T05E7.1, lgc-16, D1025.10, srbc-31, trp-1, skr-12, lpr-1, pstk-1, nhr-267, F22E5.6, gpa-17, sdz-30, scl-7,
T28F3.5, ztf-2, fbxb-105, ccdc-149, pos-1, Y38F1A.4, C03B1.9, C15F1.8, pud-2.1, cyp-32B1, Y49E10.16, srh-170, C29E4.12, mus-81, C14C10.2, F57G12.2, AH10.3, clec-3, E03G2.1, cal-8, ZC132.9, inx-10, C49C3.7, Y46G5A.29, rpa-4,
ZK418.10, hosl-1, hars-1, T05B4.12, nipi-3, F56A11.4, C46F11.5, srbc-34, clc-19, T10E9.8, strm-1, Y53F4B.17, larp-5, C15H9.9, Y62E10A.13, F01G4.4, T09E11.9, C01G6.9, srh-173, R07C12.3, ooc-3, F35D2.6, myrf-2, F59A3.2, F15H9.1,
ZK177.11, F32D1.7, srw-10, srv-30, T28A11.22, C27B7.7, F19H6.6, T14G12.11, djr-1.2, T24D5.4, srh-264, srz-28, F11A1.2, T04B2.3, ZC239.15, cng-2, kvs-1, orc-4, dsbn-1, C03B1.3, vha-9, degt-1, srw-88, F44B9.5, Y37H2A.11,
F54D5.17, Y43F8B.22, ugt-35, nlp-36, dod-6, F08F3.6, C01B4.6, sra-26, sli-1, rmd-5, nspd-4, sgca-1, ufd-2, F49B2.6, cdc-25.2, twk-7, puf-12, swsn-4, R07E4.1, C10A4.6, T07D10.1, K08C7.7, F15H10.7, pqm-96, K02E11.9,
C33F10.4, W02H5.16, ZK792.7, C35A5.10, ttbk-2.2, sru-45, H01M10.1, clec-59, F52D2.7, chil-2, gly-17, mps-3, C50F4.6, btbz-2, ceh-9, D2092.10, cut-1, kreg-1, plc-1, Y48G1A.2, F41D3.9, alg-2, K04F10.2, bub-3, chaf-1,
hot-7, Y44A6D.6, Y32G9A.10, gln-1, lex-1, srg-26, shk-1, Y20C6A.1, ZK1225.5, sde-2, hsp-75, frg-1, Y94A7B.11, ZK688.9, fipr-18, abcf-3, ZK899.2, agef-1, twk-39, B0281.4, C07E3.3, W03D8.2, fdx-2, F59D12.5, F16G10.15,
sel-2, hrg-14, clec-40, D1054.8, K08D8.6, Y51A2D.8, abhd-5.1, Y41G9A.6, W09C3.3, Y82E9BR.18, rpl-27A, atm-1, C12D12.1, E04F6.15, mac-1, atgp-1, F28H7.2, F13H8.3, W04G3.5, ZK228.13, kin-14, ZK250.2, enu-3.6, Y57G11B.2, plc-2,
T22B3.3, mys-4, ascc-1, dgk-1, oac-28, C30G4.5, F58G1.3, mcm-5, lfi-1, Y57G7A.2, lbp-9, H31G24.3, F58A6.2, cua-1, vha-18, sfxn-1.5, C07F11.2, srw-107, F14B6.3, syd-9, C06A5.3, erp-44.2, eri-7, C08B6.11, ZK180.8,
T01C8.2, sre-3, F40F9.3, F07G6.10, srg-22, decr-1.1, Y70C5A.4, dyc-1, ckr-2, T04A11.4, ceh-63, cyc-2.2, Y54G2A.15, clec-15, nhr-182, eak-4, nhr-232, Y75B12B.1, mecr-1, atg-16.1, csp-3, ZK1098.9, F53F1.3, W03D8.11, C09B8.8,
srh-111, ctsa-4.2, ari-1.3, B0244.5, Y45G5AM.4, clec-202, znf-622, unc-129, F18E9.1, T28A8.4, F56F4.4, Y18H1A.8, htas-1, clec-47, T10F2.2, B0222.11, F25E5.8, col-164, sym-2, mnp-1, T05A12.4, cht-2, acl-2, lin-46, F09F9.1,
clec-164, C49F5.8, atg-7, C45G9.11, dyf-4, Y23H5A.2, Y71G12B.31, rrp-8, ZK666.1, C46H11.6, spex-2, C06A1.6, F26A1.8, D1054.18, maa-1, C30A5.4, K09F6.3, M01F1.4, nanp-1, F26F12.8, skr-6, cyp-35A4, hrpc-1, gsp-3, srh-261,
dbt-1, mop-25.1, str-187, fbxb-43, sre-23, srsx-18, clec-160, F01G12.1, C48B4.7, sri-34, coq-3, srh-265, acs-2, duox-2, Y18D10A.3, nhr-225, T12B5.14, taf-4, C33D9.13, pole-3, T20F5.4, arl-6, npr-45, F14D7.8, smc-3,
sds-22, C32F10.4, E01G6.1, C06A6.4, scl-1, Y47G6A.5, R03H10.1, nol-58, sptl-3, cylc-1, pqn-10, chil-5, syf-2, lrp-1, lgc-22, T19H5.4, C54C6.4, alg-3, dbd-19, idhg-1, aly-1, H12D21.3, nhr-170, T04B8.2, lsl-1,
hlh-13, ifas-2, srx-84, wht-5, clec-103, B0252.1, D2023.3, F01F1.3, lips-11, F58E2.2, cdh-8, pole-4, Y23H5B.3, ttr-50, F32H2.12, snr-3, exos-8, C25B8.8, ttc-37, C16C8.20, ceh-34, F16C3.2, F32D8.7, glr-3, F14F9.5,
C33C12.10, nrd-1, F35E2.1, far-5, cdl-1, C05D9.7, thn-6, msp-113, F14F3.4, srp-2, lsy-22, ulp-1, F22B8.7, nhr-9, Y38H6C.20, nhr-272, pqn-18, F25B4.4, C34B4.2, srt-59, W02D7.9, str-125, trpl-2, F07C3.3, ZK643.5,
pycr-1, fbp-1, rpb-4, Y55B1AR.4, pqn-63, F21C3.6, che-11, bus-1, srt-61, sre-31, elp-1, K01D12.1, E02H9.3, csq-1, T22B7.7, rabr-2, Y38H8A.2, F16B3.3, lin-22, clec-125, lep-2, srp-6, M176.10, R10H1.1, asg-1,
ltah-1.1, C47F8.1, R07E3.4, C29E4.13, C01G10.17, taf-3, C04E7.4, clec-234, kvs-5, rps-7, gcp-2.1, C54E10.1, toe-2, C18D11.7, ksr-2, pqn-80, pfs-2, prdm-14, ins-2, srx-80, C06A12.8, Y69E1A.3, ZC302.3, ZK1240.8, T06D8.2,
T08G5.7, C35B1.2, rsf-1, ZK154.6, C50B8.6, BE10.4, drr-1, srbc-37, cnc-7, F54H12.2, Y75B8A.8, moag-4, msp-31, T10D4.7, kin-6, clec-175, F55F10.1, tyms-1, apb-1, zhit-2, C17D12.9, Y55B1AR.3, npr-3, B0410.1, inx-22,
R193.2, rfl-1, C34F6.12, clec-140, dohh-1, F53A9.1, sul-3, Y55B1BR.5, pbs-6, picc-1, taf-6.1, ilcr-2, K09C6.10, C50H2.4, F57B7.2, srh-237, F56C3.7, eif-3.B, xnd-1, C44C10.5, srg-69, thn-1, cyc-1, sams-1, rad-54.L,
srd-35, cnd-1, talp-3, B0207.9, H29C22.1, clec-263, srx-110, zyg-8, H11E01.3, gtnt-31, F28H1.5, pot-2, nhr-107, htz-1, pugs-8, unc-108, clec-88, lmn-1, nstp-8, set-28, emb-30, C23H3.2, blos-1, K02E11.11, cct-5,
Y41E3.461, lgc-33, T27E9.2, Y57G11A.5, grl-17, fbxl-3, col-88, mrpl-37, Y54E10A.13, T20B6.1, cal-5, madf-6, glna-2, scl-20, sel-11, nhx-6, lgc-39, C18E9.9, Y19D10B.1, gly-10, spi-4, ifas-1, rpn-3, C31H1.1, T09B9.5,
F35E8.2, C54E10.11, sur-7, srd-26, C48B4.8, his-33, gtnt-13, ZK673.4, F54C9.3, fipr-25, Y87G2A.20, idpp-2, irld-36, tmbi-4, clec-34, set-25, slc-36.4, T25G3.1, srz-72, F14B6.4, fbxb-14, C17B7.12, Y57G11C.48, R151.4, srw-117,
clec-62, H10E21.4, srv-19, str-16, tag-344, cwn-2, C12D8.9, bath-1, gyg-2, C17H1.2, oac-3, Y47D7A.3, sdz-15, cyn-13, Y82E9BL.1, pugs-1, srh-73, ntl-11, znf-236, ptc-2, T08B6.4, F31E8.4, gei-1, xpc-1, tdpt-1,
T24F1.4, casc-3, C26B2.2, acox-1.3, pdf-1, cgh-1, W02A2.9, zig-8, F46F5.8, ZK550.6, W05B5.1, F11A5.6, zhp-4, Y51H4A.8, lab-1, F44D12.16, F32D1.11, fbxa-12, eif-4A3, eif-3.J, scl-27, efn-4, F53G12.4, ngp-1, F49B2.7,
dpy-1, mab-21, Y71F9AL.10, W04C9.2, C27A12.4, srx-96, F58D5.5, cnc-9, acr-25, gtsf-1, K11H3.2, pas-1, cpf-2, dhc-4, enee-1, math-31, acbp-3, nhr-199, R07C12.1, sri-6, ptr-16, W01F3.2, Y48G1BR.1, F36D4.4, Y32B12B.1,
F21A3.2, nhr-169, T05C3.6, ZK909.6, gck-1, algn-1, sel-13, nas-15, fem-1, Y48G1BL.5, T08G5.15, zmp-2, dhs-11, acox-1.2, T16H12.1, rfip-2, C24H12.4, srt-42, ttr-16, ZK1025.3, F01E11.3, idpb-4, T02E1.6, F49D11.6, str-20,
F53H8.3, faah-1, nhx-2, M01F1.8, Y54G2A.42, ttr-32, C29A12.6, D1007.8, T02H6.3, K08D9.9, C36C5.4, clik-1, srh-67, ndx-1, str-139, F27C1.1, H10E21.1, AC8.11, T12B5.15, C16C10.13, ncam-1, T06C12.9, col-163, ZK1240.5, Y62E10A.3,
Y45F3A.9, ZC412.9, iars-2, frpr-18, clpf-1, C44C1.1, ubc-25, symk-1, tag-124, F26B1.8, F15D4.6, F28B1.4, gly-2, Y75B12B.8, dhs-29, nekl-3, bus-17, ptr-8, dnj-3, panl-2, C49C8.6, F57H12.5, rabr-1, ZC443.4, K05F1.9,
srn-1, rpn-12, Y39B6A.30, H10D18.1, fbxa-214, alkb-7, K08E4.2, ZC239.16, W07G4.1, unc-13, gmap-1, W09G12.7, phf-15, clec-66, F42A6.6, srd-63, Y44A6C.1, vps-24, B0281.3, pqn-74, F25H5.2, F08F3.4, srz-42, C38C10.3, eif-3.C,
srz-14, T28H10.1, idi-1, ins-36, F37A4.6, T25F10.1, F40F8.1, str-204, rpn-10, ZK688.12, tli-1, iglr-2, mans-3, T14B1.1, R13A5.11, C06B3.6, uda-1, lov-1, Y53G8AL.1, wht-2, lbp-5, cpin-1, meg-3, srz-8, srd-2,
nhr-258, Y105E8A.29, F17E9.4, T15D6.5, tag-77, spch-2, C27D8.2, srg-33, cids-2, mnk-1, ptr-17, sas-6, lipt-1, fbxa-10, skr-3, irld-31, F52D2.12, mcrs-1, R07B1.7, picd-1, cat-6, C14F11.4, pes-5, 21ur-15312, F32D8.3,
C54C8.12, C18B2.4, his-10, R08E5.1, Y51H7BR.7, xdh-1, M151.3, B0041.5, agr-1, srg-9, F47B10.3, sre-52, spe-45, cest-1.1, his-4, apd-3, B0261.6, ssp-34, acy-4, F09C6.14, tbx-39, gsto-2, T09A5.4, lin-23, T19H12.3,
F22D6.8, T27F6.10, nex-2, C01G12.9, kap-1, F46E10.2, ceh-99, sri-31, ets-4, actl-1, clec-102, B0507.7, T27D12.6, D2030.3, F36G3.1, wdr-54, srw-48, Y57A10A.31, C47B2.2, C36B7.8, nfya-2, F26H11.8, C45E5.1, C30H6.8, mspn-1,
D2007.3, cuti-1, Y54F10BM.6, C34F6.1, tax-2, adt-3, C54D10.10, Y45F10A.7, K08D8.1, sel-5, him-19, F07B7.13, eea-1, F40E3.3, twk-3, rmif-2, T11G6.4, F33H12.1, cyp-33D3, zyg-9, F13H10.9, tsg-101, str-52, twk-45, F32G8.3,
fbxa-29, str-92, F46F5.5, mtm-6, C54F6.5, T11F9.21, T10D4.6, fecl-1, F53F10.8, srd-46, T03F1.12, ceh-75, flp-16, F20E11.7, hot-1, H03A11.2, Y54H5A.2, F56D6.9, linc-4, prx-12, clec-240, T04F3.4, let-391, ZC239.17, C37C3.11,
alg-1, F56G4.7, dmsr-12, dhhc-12, F31C3.6, F58D12.3, C09H10.5, F23F1.4, istr-1, B0478.3, C49A9.1, nhr-219, twk-23, gpi-1, dgtr-1, ttr-22, spch-1, Y47H9C.8, ddr-2, oac-60, C02D5.2, slc-25A29, W06A7.4, ZC21.8, dvc-1,
col-150, F55H2.7, T22A3.6, nlp-26, hcp-6, agns-1, ida-1, par-6, F37A8.2, bca-2, Y40H7A.4, F35F10.13, F18E3.12, K08E4.8, gcl-1, ztf-13, T04B8.1, qars-1, W06B4.2, R05H11.1, nape-2, srh-82, ZK354.6, ndx-4, str-182,
ZK1055.6, T28F2.2, ceh-54, C17C3.13, ncs-6, fbxb-28, sart-3, tag-281, smu-2, ska-3, nhr-57, F35C11.4, fut-3, T12A7.6, kcnl-3, oac-51, folr-1, T22F3.2, F11D11.3, ZC250.5, fbxb-40, K12B6.11, T08B2.3, C35B8.3, T14B4.5,
srbc-10, gst-34, srt-43, K01H12.4, btb-2, T16G12.9, metl-1, gpx-6, F54D12.10, hmg-4, grl-18, F26D11.13, dao-3, C33B4.5, odd-1, F15H10.12, C32D5.8, C56G2.4, W02F12.8, B0303.4, cutl-23, Y55F3C.10, nrf-6, F18E9.8, clec-135,
pap-1, K02F3.12, pch-2, T16G12.1, D2096.10, npp-13, C18A3.3, mel-46, wwp-1, C37A5.6, mom-2, M03C11.9, rpm-1, grd-3, F08F1.3, Y108F1.1, pho-6, F45D11.15, Y50D4B.1, zfyv-19, par-3, lgc-21, wrn-1, twk-1, fbxc-23,
Y37E11B.7, unc-4, F14B8.6, arrd-1, lin-15A, Y43D4A.1, nep-5, mtm-9, F35D11.4, mrpl-10, ndua-12, egas-4, nssp-20, ZC204.14, nfki-1, VC5.1, nssp-81, bli-6, nhr-198, F20G2.6, T07G12.8, D2023.6, ZC21.6, C08E3.15, lpd-8,
acc-3, R10E8.8, pcyt-2.1, ZK1225.1, Y4C6B.3, gly-21, ZK105.11, lgc-30, F08A8.5, eakr-2, F30A10.3, lmp-2, nxf-2, peb-1, ZK721.3, srj-23, F02C12.1, elo-2, mltn-12, srx-32, nhr-1, C08F8.9, B0261.9, srsx-6, F55G1.6,
rpl-35, grld-1, F13A2.4, dct-10, cpi-1, Y37D8A.5, K07G6.1, F55H2.8, F36F2.1, flp-32, vav-1, unc-49, B0207.10, C15F1.2, R144.10, srw-34, nhr-249, C09B8.4, tbx-30, unc-78, F20C5.6, F56D3.1, gldi-1, ostb-1, tax-4,
tdc-1, sre-53, cpd-1, srbc-9, praf-3, Y54F10BM.20, plk-1, fbxa-37, Y108F1.5, col-158, mgl-3, Y39A1A.2, Y37H2C.1, H23N18.5, afd-1, nhr-236, irld-52, eaf-1, K12H6.8, ncr-2, fbxa-182, F21C3.7, tmie-1, ptp-3, clec-38,
zip-5, F45H10.5, tmed-4, srt-47, Y73C8C.4, Y73B6BL.22, csn-5, B0024.18, C28G1.2, T23E1.1, zipt-2.4, D1014.4, H12D21.2, Y38H6A.3, F49D11.11, rtcb-1, ZK593.9, grd-2, T23F6.5, pdhk-2, hzl-1, cit-1.2, let-611, rpl-37.2, K09E9.1,
ttr-18, enu-3.5, C16C4.1, atp-2, dpyd-1, W05E10.5, ZK1240.1, fbxb-99, npp-18, pps-1, clec-76, col-47, C49A9.3, hum-4, K08D8.2, F11D11.6, Y60A3A.16, popl-5, srw-31, C18H9.5, T13G4.1, ncs-3, lin-37, stt-3, clec-78

Transcription factor: blmp-1 (B lymphocyte-induced maturation protein 1 homolog)
